# release of sequestered calcium ion into cytosol by sarcoplasmic reticulum

Organism: Sus scrofa
Source: Gene Ontology annotations
Aspect: biological process
Evidence codes: IBA biological aspect of ancestor; IEA electronic annotation; ISS sequence or structural similarity

The process in which the release of sequestered calcium ion by sarcoplasmic reticulum into cytosol occurs via calcium release channels.

Genes annotated directly (3):
- CCL3L1 (chemokine (C-C motif) ligand 3-like 1): involved in, ISS
- RYR1 (ryanodine receptor 1): involved in, IEA; ISS; IBA
- RYR2 (ryanodine receptor 2): involved in, IBA; IEA

Genes annotated directly: involved in, IBA (4):
TMEM38A, TMEM38B, TRDN, RYR3

Identifier: GO:0014808
Parent terms: is a sarcoplasmic reticulum calcium ion transport; is a release of sequestered calcium ion into cytosol by endoplasmic reticulum
